Organism: Homo sapiens
Source: Harmonizome dataset DisGeNET Gene-Disease Associations
Set type: disease
Association: gene-disease associations curated from genetic association studies
Measurement: genetic association by data aggregation from genome-wide association and other genetic association studies

Genes (1025):
TESC, ETV6, NR0B1, LPAR2, CHCHD2, KCNH2, HLA-B, CIB2, ANGPTL3, GREM1, COL11A2, SLC6A2, FGFR1, MECP2, GPR162, HOXB13, ANKRD1, UGT1A9, HSP90AB1, NOS3, UBQLN2, SAMD12, MVP, S100B, NF1,
CALR, MAPT, NPHS2, APCDD1, VPS51, TTF1, CILP, BRIP1, SERPINA7, CAD, HUWE1, DOK1, SNTB1, CFH, HAS1, CRP, PSAT1, OSMR, PDIA3, P2RX7, MUTYH, GNPTAB, BTNL2, IGFBP6, MEOX1,
TGFBR1, LRRK2, PDYN, FMR1, NAA10, COL4A4, DISC1, IFNA1, SMN1, DSG2, TCF7, PRKN, RBM45, CFHR5, TAC3, NRGN, ATXN2, REN, PDCD10, RAC1, CDS1, PPM1D, AVPR2, DDX41, SHOX,
DAOA, CCND2, UGT1A8, TNFRSF1B, KCNJ13, SFTPA2, APOA1, SLC34A3, ARFGAP1, ASF1A, ATP13A2, CAPN3, EPO, CDKN2A, PGR, CDKL5, GATA2, ILDR1, CYP2D6, GRIA2, MKRN3, SPINK1, MYDGF, RAD21, PSEN1,
SNCAIP, ACTG2, ACTG1, THAP1, PLAG1, TRPC6, VEGFA, PKP2, ACAN, QPCT, HFE, ANKRD11, KHDRBS1, PER3, SLC26A4, C5AR2, TIMP2, ABCA12, VDR, HNF1A, ZHX2, PDCD1, RNF213, ANG, FANCD2,
CLCN5, OPTN, PPARG, CNTF, NIPA1, FLNC, SDHC, CDKN1C, PMP22, WT1, FLT3, FGF23, CYP1A2, ICAM1, DSPP, IFNGR2, NPR2, CASK, GNAS, SNURF, CASP6, SPAST, CALM1, TBX20, ALK,
DES, HCN4, MPO, PRPH, SFTPB, BRS3, MMP1, RBMS3, ANKH, APOC2, CCNF, CTNND2, NCSTN, UGGT1, REEP1, GDNF, MMACHC, CYLD, SLC1A2, ELOVL4, BCAT2, ENG, PCYT1A, PLG, POTEM,
LGI2, BIN1, NLRP7, ANO5, COL4A3, SUCLA2, DNAJC13, GSN, ROBO2, COL4A1, SHBG, SLC35A2, PLA2G6, DPYD, SLC20A2, TG, CBLL2, SOD1, CALCA, DND1, UBE2K, NF2, CRYGD, COQ6, HLA-DQB2,
OGDH, PAX3, KCNK18, TNFRSF11A, CCND1, DMD, DGKH, EDNRA, CEBPA, NR4A3, TPR, NTS, ABCA4, ELN, PRF1, UMOD, NGF, DNMT1, ACTC1, CDK4, DNAJB1, RXRG, BAG3, EYA1, ADO,
SAMD9, GJB2, TRAF1, FDPS, CD46, ELMO1, PPP1R12C, KISS1R, SPR, PNO1, MUC16, EYA4, NEFL, TOR1A, UBE3A, SLC25A12, JAG1, PTPRG, TUBB4A, CASZ1, PTCH1, GTPBP1, LINGO1, ERAP1, CETP,
CXADR, RTTN, MPL, FLCN, CHMP2B, CBR1, TRH, FOXE3, UCHL1, TRPM6, SGCD, ACTA1, HTRA1, NMS, PARK7, SFTPC, POMC, TGFBR2, VCP, IL7R, PTEN, SLC9A6, RET, AR, HNRNPA3,
HPD, DNTT, SRRM2, EDN1, MRPL36, COTL1, HSPA4, IL1B, KCNQ2, BARD1, PINK1, SERPINA1, C4orf54, THPO, CCN6, FSD1, SLC6A4, GJB3, GATA1, PRKD1, INSL3, ERBB2, UNC5C, FHL2, ENSA,
F5, KRAS, TACR3, CNTNAP2, IGFALS, MSH2, ABCA1, CASR, MYD88, NAT2, LHCGR, AAGAB, GABRG2, TOX3, UROD, TTC7A, PRRT2, CXCL1, CBFA2T2, LMNB1, PRL, SCT, POLD1, RAP1A, CCAR1,
UGT1A10, KIT, GRM2, PTHLH, ANLN, FOXE1, FAS, GJB1, FUS, SLC22A4, SMARCE1, ACTN4, MRC1, POLG, SLC25A4, DCX, HTT, CYP11B2, TRAPPC9, RXFP2, CDH1, GCH1, CREB1, CYB5A, MMP3,
MET, KANK1, PFN1, B2M, CLOCK, DMP1, PDGFRA, ERCC2, XPA, DCTN4, EXT1, CRHR1, AGT, WWOX, PRNP, SLIT2, PHEX, FHIT, ATP1A3, NANOS3, SDHAF2, WNT10A, SMN2, TERT, CALCR,
NLRP3, GTF2H3, MAK16, HSPA1B, CIB1, BRCA1, NME1, NOD2, SDHAF3, THOP1, SLC25A3, CPA6, PRKAR1A, DCD, ARHGEF15, COL2A1, FGFR3, KCNJ2, KRT20, BRCA2, ISG20, CHST14, TSPAN7, DTNBP1, ASCC1,
GDAP1, ABCB4, AKT2, TH, PRKCA, DNASE1L3, CCM2, CSTB, SLC26A6, GABRD, FLAD1, GATA3, COL7A1, PDE8B, CXCR6, SCN9A, PKD1, ACTA2, ENOX1, GPR101, UGT1A1, VIM, SERPINF1, PTH1R, KRIT1,
PROP1, CDK5, ACAD8, GRN, GNPTG, RYK, IFNG, GPR42, PPY, ATP2A2, PAH, DKC1, CD3G, MSX1, GLI3, ADRA1A, GNA11, TP53, LGI1, BMP15, LRRC59, GRIK1, GLE1, STK11, COL8A2,
AIFM1, GHRHR, CYP17A1, KCNA1, TSPY3, CHD1L, MAP2K7, TUBA1A, SMAD4, CYP2C19, NKX2-1, ARMS2, PORCN, KCNK9, HMGCR, ERAP2, TRPM2, ADH1C, MT-CO2, RNASEL, HGF, MPIG6B, MYH2, PSEN2, SCN1A,
SCNN1G, BDNF, NR5A1, INF2, HLA-DQB1, NBPF9, IL2RA, FHL5, ARHGEF7, TPM1, TNNI3, EIF4G1, HLA-A, TAF15, BRAT1, GRIN3B, CHN1, IL1A, MUL1, CAT, TPM2, C9orf43, EIF2AK4, PIK3R2, PAX6,
SPG11, GDF5, MATR3, ATF7IP, TET2, KCNC3, ELANE, NUP107, EBP, DDC, ANGPTL6, MID1, MTHFR, FOXC2, SFPQ, TBPL1, NBN, THBS1, GNAO1, AQP4, MNX1, CCNH, NR3C2, HLA-DRB1, KCNA2,
RBX1, IDS, DPH1, KCNQ1, RELN, BUB1, GH1, DNAJC3, TNFRSF1A, EPHB2, SLC29A3, TM7SF2, FSD1L, SSTR4, SPG7, WNK4, RAPGEF2, DRD4, SGCE, SIGMAR1, ACKR3, BECN1, CPT2, PANK1, SMO,
COMP, NLGN1, CTSB, POP1, GNAL, FSHR, VCL, ANGPT1, GFAP, RAB39B, IL10, MBD4, IL36RN, EPHA1, CFHR1, ATP8B1, LBR, AIP, CST3, BEST1, SCN8A, CAST, EGFR, TNNT2, PTBP1,
FBN1, TBX5, TUBB3, MUC5B, ALB, RANBP2, PROC, DPP6, CD69, C9orf72, MED12, C7, PTPRA, ABCB6, IGFBP7, PIK3CA, SNCA, GABRA5, INS, L1CAM, CRYBB3, CYP21A2, PDC, DLG5, GAD2,
PRKCB, GSTP1, CTNNB1, PRSS1, CHCHD10, NUP62, COMT, STMN1, CD38, LAMC1, RYR2, PIK3R1, ACTB, DOCK6, LAMB4, GCG, PAX9, PCSK9, RERE, PMVK, FANCC, CASP1, CNGB1, HESX1, GNRHR,
FZD4, GP2, ANK3, SRY, TREX1, NPC1, FH, TRPA1, DCLRE1C, DSP, MEF2A, MT-CO3, NOTCH3, ESR1, UGT1A7, F9, ARR3, DCHS1, EARS2, EGLN3, PML, PRKAG2, PCDH19, KCNJ5, NBPF8,
SNRPN, TNFRSF13B, CLDN19, ZIC3, SCN1B, CRH, COX8A, ATM, STXBP2, EFNB1, MSH6, PDLIM5, MTNR1B, GAD1, KCNE1, MAOA, LMNA, PALB2, PPM1L, HLA-DQA1, KCNK3, ELAC2, MOG, PTH, GABRB3,
PTGS2, RB1, PTPN22, FGFR2, F2, PROS1, CHRM2, THSD1, RUNX1, A2M, JAK2, UGT1A5, CD36, PNKD, BAP1, CTSC, CFTR, NLRP1, PRPF6, TGM6, ATXN3, TAFAZZIN, RASSF1, GLRA1, MEFV,
FGB, CDKN1B, BMPR1A, HCCS, ADCY5, TUBA4A, LCAT, MYBPC3, SGPL1, PDE10A, PTGDS, ZFPM2, ZFY, NTN1, LEP, ZC3H12D, UGT1A3, FOXG1, ARMC5, CHEK2, F12, CYTL1, MLH1, EBI3, RGS17,
CAV3, RAN, LPL, SLC34A1, ARHGAP24, PABPC4L, APRT, WAS, HYAL1, TYRP1, CASP8, F7, UNC13D, RAD51C, BCL2, INSR, BUB3, PMS2, HIF1A, GJA1, ANPEP, GATA4, PTPRQ, CARD14, MAPK1,
IFNA13, SQSTM1, RAB31, PTPRU, CSRP3, TNRC6A, GIPC3, SORD, EPOR, NTRK1, SERPINI1, VWF, CACNA1A, PACC1, SDHB, TTN, VHL, SCN5A, GALNT3, PURA, SOX9, MUSK, SMARCA1, ATL1, ADRA2B,
APC, TMEM230, RTEL1, MEN1, BRAF, HLTF, REM1, GPNMB, GYPA, IL31RA, LRP6, KLK3, LRP8, PALD1, GHR, SLC2A4, MRAP, SHC2, LZTR1, ACOT7, TGFBI, UGT1A4, CLDN16, AFP, DEPDC5,
SELE, SLC4A3, PER2, ARL11, SDHA, IGF2, LY6E, GIP, GCK, SMARCB1, MT1A, ACE, FOXP2, RPSA, ATP1A2, ADGRV1, LITAF, SOD2, TTC21B, PITX2, COL1A2, GRM5, CSF3, TSHR, EDA,
ADAMTS13, B3GALNT2, TARDBP, SLC6A3, FHL1, VAPB, PARN, HP, VSX1, IL18R1, FAP, NFKB1, KCNJ6, HTR4, GPD1L, NPM1, TSPY1, TNFRSF11B, TBK1, TRIM24, MRS2, NRG1, ICOSLG, A1BG, DUOX2,
RYR1, SERPINE1, LYZ, COL3A1, GTF2H1, SLC2A10, STX11, MT1X, PIN1, NR1I3, MITF, APOB, PDE11A, COQ2, MYO1E, COL8A1, GYPE, TNFSF13B, TTR, CELF2, CHGA, TSC2, KITLG, ABCB1, IL17REL,
ANGPT2, TNC, APCS, NAGPA, TMPRSS6, ATP4A, TMEM127, SLC2A1, SFTPA1, XRCC1, MBP, TNNI3K, SCN11A, FEV, TIMCC, HABP2, SLC12A3, ESR2, ABCB11, LPA, ABCC8, HNF1B, LACC1, MYOC, SELENBP1,
GYPB, PCNA, PDGFRB, GLO1, NR4A2, SMUG1, VPS13B, BBS2, MC1R, MS4A1, BMPR2, AGO2, AHR, HRG, MYH7, IRF6, SLCO6A1, EFNA5, SALL1, MFAP5, OPRM1, SUFU, CD40, MBL2, CRISPLD2,
TP63, DCTN1, TPK1, GIGYF2, GBA1, SAMD9L, SERPINA3, ARX, TSC1, DBH, SH2D1A, AVP, CYP2A7, RAPSN, SDHD, ARHGEF28, UCP2, MIA, CTSD, COL6A5, UGT1A6, LPAR6, APOE, APP, HLA-DPB1,
MVK, STOML2, PPP1R13B, NSD1, GSTK1, ANK1, CALML3, SORL1, PER1, LRP5, ACTBL2, COL4A5, HTRA2, SLC4A11, TRIM13, TARBP2, DICER1, NPPA, FERMT2, MAP3K1, PALLD, HNF4A, FXN, CYP7B1, SARDH,
TAGAP, CDC73, CCHCR1, VPS35, SDS, WNT7A, SERPINC1, CYP1B1, FLNA, NLRP12, CD5L, CYP19A1, NOD1, FGF1, LRP1, RNASE1, IL4, CNTN1, TGFB1, SLC31A2, VIP, FGF13, UTP4, NLRP2, SRP72,
LDLR, LRRC32, ACAT1, GJB6, CHAT, S100A4, ATP2B4, CABYR, NIPBL, TSPY10, REG1A, CAPN10, NPEPPS, KCNN3, GNRH1, IL23R, PTPN13, FCGR1A, GJA5, CLU, PHOX2B, TUSC2, MFAP1, TRPV4, DRD2

Gene set: Familial (Fpah)
Link: https://www.disgenet.org/browser/0/1/0/C1611743
